Organism: Sus scrofa
Source: Gene Ontology annotations
Aspect: molecular function
Evidence codes: IEA electronic annotation

Genes annotated directly (1):
- NEURL4 (neuralized E3 ubiquitin protein ligase 4): enables, IEA

GO term: NAD+-dinitrogen-reductase ADP-D-ribosyltransferase activity
Catalysis of the reaction: NAD+ + [dinitrogen reductase] = nicotinamide + ADP-D-ribosyl-[dinitrogen reductase].
Identifier: GO:0030701
Synonyms: NAD-dinitrogen-reductase ADP-D-ribosyltransferase activity
Parent terms: is a pentosyltransferase activity
